# MH1 domain binding (GO:0035501)

Organism: Homo sapiens
Source: miEAA, GO Annotations indirect mature

microRNAs (125):
hsa-miR-222-5p, hsa-miR-142-3p, hsa-miR-4782-3p, hsa-miR-548ar-3p, hsa-miR-6766-3p, hsa-miR-1252-3p, hsa-let-7b-5p, hsa-miR-629-3p, hsa-miR-154-5p, hsa-miR-3978, hsa-miR-92b-3p, hsa-miR-30a-3p, hsa-miR-125b-5p, hsa-miR-335-3p, hsa-miR-485-5p, hsa-let-7g-3p, hsa-let-7e-5p, hsa-let-7g-5p, hsa-miR-4500, hsa-miR-194-5p, hsa-miR-19b-1-5p, hsa-miR-3143, hsa-let-7a-2-3p, hsa-miR-4257, hsa-miR-4796-3p,
hsa-miR-6869-5p, hsa-miR-30e-3p, hsa-miR-3529-3p, hsa-miR-19b-2-5p, hsa-miR-3199, hsa-miR-25-3p, hsa-miR-23b-3p, hsa-miR-518c-5p, hsa-miR-760, hsa-let-7c-3p, hsa-let-7a-5p, hsa-miR-4804-3p, hsa-miR-5003-3p, hsa-miR-10a-3p, hsa-miR-6764-3p, hsa-miR-202-3p, hsa-miR-29b-3p, hsa-miR-4775, hsa-miR-106a-5p, hsa-miR-633, hsa-miR-6857-5p, hsa-miR-3688-3p, hsa-miR-4418, hsa-miR-4261, hsa-miR-30d-3p,
hsa-miR-15a-5p, hsa-miR-3662, hsa-let-7f-5p, hsa-miR-181b-5p, hsa-miR-185-5p, hsa-miR-145-5p, hsa-let-7c-5p, hsa-miR-892c-5p, hsa-miR-26a-5p, hsa-miR-4458, hsa-miR-92a-3p, hsa-miR-4727-3p, hsa-miR-2052, hsa-miR-33a-5p, hsa-miR-548ah-3p, hsa-miR-508-3p, hsa-miR-204-5p, hsa-miR-17-3p, hsa-miR-19a-5p, hsa-let-7i-5p, hsa-miR-32-5p, hsa-miR-196b-5p, hsa-miR-648, hsa-miR-219a-5p, hsa-miR-506-5p,
hsa-miR-4720-3p, hsa-miR-365a-5p, hsa-let-7d-5p, hsa-miR-196a-5p, hsa-miR-548am-3p, hsa-miR-34a-5p, hsa-miR-509-5p, hsa-miR-6824-3p, hsa-miR-98-5p, hsa-miR-4262, hsa-miR-365b-5p, hsa-miR-370-3p, hsa-miR-181c-5p, hsa-miR-6830-3p, hsa-miR-16-5p, hsa-miR-490-3p, hsa-miR-1244, hsa-miR-33b-5p, hsa-miR-326, hsa-miR-491-5p, hsa-miR-1245b-3p, hsa-miR-591, hsa-miR-493-5p, hsa-miR-6502-3p, hsa-miR-4445-5p,
hsa-miR-6847-5p, hsa-miR-509-3-5p, hsa-miR-1304-5p, hsa-miR-8052, hsa-miR-181d-5p, hsa-miR-543, hsa-miR-6878-5p, hsa-miR-4450, hsa-miR-367-3p, hsa-miR-330-5p, hsa-miR-4738-3p, hsa-miR-16-1-3p, hsa-miR-548o-3p, hsa-miR-1297, hsa-miR-181a-5p, hsa-miR-107, hsa-miR-6760-5p, hsa-miR-1296-3p, hsa-miR-5681b, hsa-miR-490-5p, hsa-miR-495-3p, hsa-miR-627-3p, hsa-miR-363-3p, hsa-miR-3191-5p, hsa-miR-33b-3p
